SUMOylation of DNA replication proteins
Homo sapiens, Harmonizome dataset Reactome Pathways 2024

Link: https://reactome.org/PathwayBrowser/#/R-HSA-4615885
Set type: pathway
Association: protein-pathway associations from curated pathways
Measurement: association by literature curation

Genes (46):
- AAAS (aladin WD repeat nucleoporin)
- AURKA (aurora kinase A)
- AURKB (aurora kinase B)
- BIRC5 (baculoviral IAP repeat containing 5)
- CDCA8 (cell division cycle associated 8)
- INCENP (inner centromere protein)
- NDC1 (NDC1 transmembrane nucleoporin)
- NUP107 (nucleoporin 107)
- NUP133 (nucleoporin 133)
- NUP153 (nucleoporin 153)
- NUP155 (nucleoporin 155)
- NUP160 (nucleoporin 160)
- NUP188 (nucleoporin 188)
- NUP205 (nucleoporin 205)
- NUP210 (nucleoporin 210)
- NUP214 (nucleoporin 214)
- NUP35 (nucleoporin 35)
- NUP37 (nucleoporin 37)
- NUP42 (nucleoporin 42)
- NUP43 (nucleoporin 43)
- NUP50 (nucleoporin 50)
- NUP54 (nucleoporin 54)
- NUP58 (nucleoporin 58)
- NUP62 (nucleoporin 62)
- NUP85 (nucleoporin 85)
- NUP88 (nucleoporin 88)
- NUP93 (nucleoporin 93)
- NUP98 (nucleoporin 98 and 96 precursor)
- PCNA (proliferating cell nuclear antigen)
- PIAS3 (protein inhibitor of activated STAT 3)
- PIAS4 (protein inhibitor of activated STAT 4)
- POM121 (POM121 transmembrane nucleoporin)
- POM121C (POM121 transmembrane nucleoporin C)
- RAE1 (ribonucleic acid export 1)
- RANBP2 (RAN binding protein 2)
- RANGAP1 (Ran GTPase activating protein 1)
- SEC13 (SEC13 homolog, nuclear pore and COPII component)
- SEH1L (SEH1 like nucleoporin)
- SUMO1 (small ubiquitin like modifier 1)
- SUMO2 (small ubiquitin like modifier 2)
- SUMO3 (small ubiquitin like modifier 3)
- TOP1 (DNA topoisomerase I)
- TOP2A (DNA topoisomerase II alpha)
- TOP2B (DNA topoisomerase II beta)
- TPR (translocated promoter region, nuclear basket protein)
- UBE2I (ubiquitin conjugating enzyme E2 I)
